Organism: Homo sapiens
Source: DISEASES (Jensen lab), knowledge channel; confidence from 1 to 5

Genes annotated directly: confidence 5, MedlinePlus (9):
DGUOK FBXL4 MPV17 POLG RRM2B SUCLA2 TK2 TWNK TYMP

Term: mitochondrial DNA depletion syndrome
A mitochondrial metabolism disease that is characterized by significant reduction in mitochondrial DNA in affected tissues, resulting in impaired mtDNA-encoded protein synthesis and energy production in the affected tissues and organs.
Identifier: DOID:0070329
Synonyms: mitochondrial DNA depletion syndromes; mtDNA depletion syndrome
Parent terms: is a mitochondrial metabolism disease
Child terms with annotated genes: mitochondrial DNA depletion syndrome 3 (1); Alpers-Huttenlocher syndrome (1); mitochondrial DNA depletion syndrome 5 (1); mitochondrial DNA depletion syndrome 6 (1); mitochondrial DNA depletion syndrome 13 (1); Mitochondrial DNA Depletion Syndrome, MNGIE Type (3); Mitochondrial DNA Depletion Syndrome, Myopathic Form (1); Mitochondrial DNA Depletion Syndrome, Hepatocerebral Form, Autosomal Recessive (1)
